sperm individualization
Sus scrofa, Gene Ontology annotations

The resolution of the male germline syncytium or cyst into individual gametes by packaging each spermatid into its own plasma membrane.

Identifier: GO:0007291
Parent terms: is a developmental process involved in reproduction; is a cellularization; part of spermatid development
Aspect: biological process
Evidence codes: IBA biological aspect of ancestor

Genes annotated directly (1):
- CFAP20 (cilia and flagella associated protein 20): involved in, IBA
